cell development
Homo sapiens, miEAA, miRPathDB GO Biological process mature

microRNAs (93):
hsa-miR-200a-3p, hsa-miR-184, hsa-miR-205-5p, hsa-miR-130a-3p, hsa-miR-199a-3p, hsa-miR-1181, hsa-miR-6818-5p, hsa-miR-153-3p, hsa-miR-155-5p, hsa-miR-30d-5p, hsa-miR-4447, hsa-miR-29a-3p, hsa-miR-34a-5p, hsa-miR-133a-3p, hsa-miR-30a-5p, hsa-miR-429, hsa-miR-3201, hsa-miR-148a-3p, hsa-miR-181a-5p, hsa-miR-19a-3p, hsa-miR-30b-5p, hsa-miR-34c-5p, hsa-miR-1179, hsa-miR-1-3p, hsa-miR-21-5p,
hsa-miR-199a-5p, hsa-miR-145-5p, hsa-miR-452-5p, hsa-miR-144-3p, hsa-miR-204-5p, hsa-miR-200c-3p, hsa-miR-128-3p, hsa-miR-130b-3p, hsa-miR-6872-5p, hsa-miR-663a, hsa-miR-4472, hsa-miR-138-5p, hsa-miR-148b-3p, hsa-miR-106a-5p, hsa-miR-125a-5p, hsa-miR-10a-3p, hsa-miR-101-3p, hsa-miR-5011-5p, hsa-miR-128-1-5p, hsa-miR-34a-3p, hsa-miR-29b-3p, hsa-miR-146a-5p, hsa-miR-126-3p, hsa-miR-193a-3p, hsa-miR-222-3p,
hsa-miR-574-3p, hsa-miR-9-5p, hsa-miR-519a-3p, hsa-miR-224-5p, hsa-miR-139-5p, hsa-miR-448, hsa-miR-17-5p, hsa-miR-378a-3p, hsa-miR-33a-5p, hsa-miR-200b-3p, hsa-miR-125b-5p, hsa-miR-29c-3p, hsa-miR-422a, hsa-miR-31-5p, hsa-miR-20a-5p, hsa-miR-22-3p, hsa-miR-128-2-5p, hsa-miR-33b-5p, hsa-miR-497-5p, hsa-miR-4638-3p, hsa-miR-6825-5p, hsa-miR-27a-3p, hsa-miR-93-5p, hsa-miR-223-3p, hsa-miR-519c-3p,
hsa-miR-124-3p, hsa-miR-203a-3p, hsa-miR-218-5p, hsa-miR-206, hsa-miR-376c-3p, hsa-miR-4791, hsa-miR-190a-3p, hsa-miR-96-5p, hsa-miR-135a-5p, hsa-miR-744-5p, hsa-miR-30c-5p, hsa-miR-133b, hsa-miR-451a, hsa-miR-4467, hsa-miR-182-5p, hsa-miR-486-3p, hsa-miR-519b-3p, hsa-miR-3690
